microRNA set: AKT1
Species: Homo sapiens
Database: miEAA, NPInter precursor

microRNAs (7):
hsa-mir-148a, hsa-mir-148b, hsa-mir-222, hsa-mir-29c, hsa-mir-32, hsa-mir-320a, hsa-mir-6838
